Transcription factor: NPAS1 (neuronal PAS domain protein 1)
Species: Homo sapiens
Database: ChEA3 tissue library, colon
Content: genes co-expressed with the factor in samples of this tissue

Co-expressed genes (300):
ABCG4, IPMKP1, WDR88, ATP1B3P1, RP11-266L9.4, PIH1D2, CYP2T3P, AL161905.1, DUX4, PRELID3BP5, TUBB8P10, NEK2P4, CIAO2AP2, FSCB, RP11-145A3.4, RP11-211N8.6, AC012354.8, AC009541.1, SFTPC, TUBAP1, RP11-552J9.9, DEFA9P, RP11-960H2.1, CTD-2557P19.4, DEFB123,
RP11-140I16.2, AC068538.2, BOLA3P2, SRIP3, FTLP19, RP11-451O13.1, OR4P1P, OR10B1P, FHP1, COX5BP6, RP13-13A3.1, OR4N5, ZNF214, C1QBPP1, AC013467.1, OR4K15, HSPE1P2, AC004951.5, CSNK1A1P3, RPL12P6, DAP3P1, AC136352.2, OR56A4, RP1-102G20.4, CTD-2528L19.3,
RPL17P43, MICOS10P2, OR4A21P, OR2T33, SNRPGP10, MAN1A2P1, CIR1P1, KHDC1P1, AC144838.3, SEC11B, RP11-583F24.5, RP11-744H18.1, SERPINH1P1, RP11-1110J8.1, RP11-294C11.8, RPS20P21, MIOXP1, RP11-90D4.4, TPT1P1, IGHV1OR15-6, RP11-101E19.8, WBP1LP1, RP11-780M14.1, CTC-493P15.2, RP11-351I21.6,
GABRG1, CH17-60O17.4, RP11-554D14.4, AC018880.1, IGKV1D-22, AK4P6, ZNF603P, OR7E125P, AC092646.1, NPM1P17, TRBV11-3, CH17-128G5.1, RP4-796I17.5, RP11-27M5.1, RP11-347H15.5, DASS-161H22.6, ZNF859P, AC092638.1, RP11-374M1.10, AC016734.2, AC019185.2, PARD6A, OR6K1P, RP11-262D11.2, RP11-231I13.2,
TAS2R5, HNRNPA1P1, NHLRC1, FKBP4P6, CENPS, RP11-56M3.1, CCT4P2, CTC-523E23.10, NHP2P2, RP4-725G10.3, GGT2P, FTLP8, FNDC8, RP11-201K10.3, TRBV11-1, LONRF2P2, RPL31P58, VDAC1P2, OR2AT1P, IGLV11-55, HSPE1P8, RP11-521A24.1, CH17-262O2.1, KRTAP10-12, RP11-248J23.7,
PHOX2A, RP4-801G22.2, TMEFF2, SPO11, AC087163.2, PABPN1L, RP11-588L15.1, RP11-486O13.5, SPANXB1, CLPS, RP11-312J18.5, RP1-144F13.4, TPM3P2, RP11-293A21.2, ZNF729, TRDV1, FO538757.2, ZAR1, MEP1AP4, FMO6P, SCGB3A1, OPN4, SERBP1P6, NPAP1P4, WFDC6,
RP11-104C4.6, DAP3P2, RPS15AP24, BMPR1AP1, ZSCAN9, KRT16P6, AC007908.1, MTCO1P46, KRT35, GGTLC2, RP11-548K12.1, NDRG3, PIERCE2, AC007389.2, AC105052.1, IL13, AADACL3, CTD-2315A10.2, STK32C, GGT4P, RPS2P55, CLK2P1, RPS24P8, KLKP1, RP11-19G24.1,
VTI1BP1, RP11-325P15.2, RSL24D1P9, ZNF30, POLR3B, KRTAP13-2, RP11-20O24.4, OR7E59P, RP11-637O19.3, BORA, HMGCLL1, CNGB3, SUB1P1, PEX3, HYAL3, FTLP15, RP11-54F2.1, IGHV1-68, HNRNPA1P13, RP11-324J13.1, PPIAP13, RNASEH2A, RBPJP6, RFC2, ADH5P4,
RP11-384B12.2, AC007790.4, OR7E55P, RP11-570P14.1, ZNF581, KRT18P45, KRT18P2, CST5, CTD-2290C23.2, DIMT1, PSMC1P9, RPL7P29, ST13P10, RP11-257K9.8, CCKAR, AP000705.8, AC022210.2, TIMCCP1, IGHVII-26-2, HCN2, CARM1LP, HNRNPA1P37, RAMACL, AK4P1, ARMCX6,
CTD-3074O7.11, MRM2, HDGFP1, AL138479.3, LYZL1, CTAGE11P, C3orf49, UBQLN3, OVCH1, PCOTH, HDAC3, MAD1L1, FGF22, RP11-309P22.1, CTR9, RPS3AP4, CSNK1A1L, PERM1, RP4-641G12.4, RPL5P4, RPL19P21, BGLAP, TM7SF2, CAMK2N2, AC021876.4,
SURF2, CBX3P2, ATP5PBP6, SMARCAL1, IGSF11, AC090505.5, DRD4, FNDC9, CMTM5, RP11-582E3.4, RP11-812E19.9, RP5-1028K7.3, RP11-468E2.6, C1QL1, RP9, ADH5P3, ACOT7, HOXA1, PRDX3P4, MOSPD1, RPL24P2, EPHX4, BORCS7-ASMT, GJA3, MAD2L2,
AC008694.2, OR7E12P, HNRNPCP8, ACTR8, CLBA1, RP11-112N19.2, TAF6, RPS6P25, CCDC87, NAA11, C10orf90, SFTPA1, DCD, VTI1BP2, STARD3NL, RP11-436H11.1, PPME1, RPS26P47, NOC4L, MRPL47, UBIAD1, KDM4D, GPRASP2, C1QTNF9B, IL17D
